Short 2nd finger
Homo sapiens, DisGeNET, all sources

UMLS: C1862142
Class: Finding

Score 0.1 to 0.3 (7):
BMP2 BMPR1B GPC4 GPC3 MEIS2 GDF5 IRX5
